Organism: Sus scrofa
Source: Gene Ontology annotations
Aspect: biological process
Evidence codes: ISS sequence or structural similarity

Genes annotated directly (1):
- LOX (lysyl oxidase): involved in, ISS

GO term: peptidyl-lysine oxidation
The oxidation of the terminal amino-methylene groups of peptidyl-L-lysine or peptidyl-5-hydroxy-L-lysine to aldehyde groups to form allysine or hydroxyallysine residues, respectively; these are intermediates in the formation of covalent cross-links between adjacent polypeptide chains in proteins such as collagens.
Identifier: GO:0018057
Parent terms: is a protein oxidation; is a peptidyl-lysine modification
